# 4-(cytidine 5'-diphospho)-2-C-methyl-D-erythritol kinase activity

Organism: Escherichia coli K-12
Source: Gene Ontology annotations
Aspect: molecular function
Evidence codes: EXP inferred from experiment; IBA biological aspect of ancestor; IDA direct assay; IEA electronic annotation

Catalysis of the reaction: 4-CDP-2-C-methyl-D-erythritol + ATP = 4-CDP-2-C-methyl-D-erythritol 2-phosphate + ADP + 2 H+.

Genes annotated directly (1):
- ispE (4-(cytidine 5'-diphospho)-2-C-methyl-D-erythritol kinase): enables, EXP PMID:10570138; IDA PMID:10655484; IEA; IBA

Identifier: GO:0050515
Synonyms: 4-diphosphocytidyl-2C-methyl-D-erythritol kinase activity
Parent terms: is a kinase activity; is a phosphotransferase activity, alcohol group as acceptor
